Blood expression cluster 1: T-cells - Unknown function
Homo sapiens, Human Protein Atlas

Genes (202):
A2M, AASDHPPT, ACOT4, ADAM12, AGAP1, ANKEF1, APOBEC3H, AXIN1, B3GALT2, B3GLCT, BFSP1, BTN3A1, BTN3A2, BTN3A3, C4orf46, CA5B, CCDC152, CCDC7, CCL20, CCL5, CCSER2, CD2, CD7, CFH, CHODL,
CLIC5, COL6A2, COLQ, CPNE7, CROT, CST7, CSTF2T, CXCR6, DBN1, DEK, DENND6A, DPP4, DYNLT3, EEF1AKMT2, EFCAB14, EIF5A2, ELOVL4, ENOPH1, ENPP5, ERAP1, ESM1, ESYT2, ETNK2, EVA1C, FAHD2B,
FCRL6, FERMT2, FEZ1, FLT4, FOCAD, FYN, GALNT11, GATA3, GCLM, GFI1, GFPT2, GIMAP6, GLB1L2, GNL1, GNPDA2, GPR137C, GPR174, GPR180, GSC, GZMH, GZMK, GZMM, HENMT1, IFNL1, IL23R,
IL2RG, IL4I1, INTS5, IQCH, KIAA1217, KIAA1671, KIF21A, KIF2A, KLF12, KLHL23, KLHL25, KLRB1, KLRG1, KLRK1, LAG3, LGR6, LIPT1, LONRF3, LRFN3, MATN2, ME1, MMP23B, MREG, MRPS6, NEK7,
NEMP2, NFYB, NIPSNAP1, NLRC3, NR1D1, OBI1, OR4D1, PAK6, PAM, PARP8, PDGFB, PDP2, PLAAT4, PLCG1, PLEKHA7, PLEKHF1, POGLUT2, PPP2R2B, PRDM1, PRKACB, PRSS35, PTPN4, PYHIN1, PZP, RAB6B,
RANBP2, RASA3, RASGRP1, RDM1, RELA, RORA, RORC, S1PR5, SACM1L, SAR1A, SBK1, SH2D1A, SH2D2A, SLAIN1, SLC44A3, SLC4A10, SLC7A4, SLFN5, SMG6, SORBS3, SPEF2, SPON1, SPON2, SPOUT1, ST6GALNAC6,
STAT4, STX17, SYTL2, TAFA1, THEM6, TIAL1, TLR3, TMEM126B, TMEM171, TMEM67, TNFRSF18, TNIP3, TRAJ1, TRAJ27, TRAJ33, TRAV1-2, TRBV4-2, TRBV5-3, TRBV6-4, TRGC2, TRGJ1, TRGJ2, TRGV10, TRGV2, TRGV3,
TRGV4, TRGV5, TRGV8, TSHZ1, TSPAN15, TSPAN5, TTC16, TWF1, UBE2V2, ULBP2, ULBP3, USP13, VWA8, WNT1, XPOT, YAE1, YWHAQ, ZAP70, ZFR2, ZNF121, ZNF284, ZNF468, ZNF484, ZNF510, ZNF683,
ZNF831, ZNF845
